Organism: Macaca mulatta
Source: Gene Ontology annotations
Aspect: biological process
Evidence codes: IBA biological aspect of ancestor; IEA electronic annotation

Genes annotated directly (5):
- SLC22A3 (solute carrier family 22 member 3): involved in, IEA
- SLC22A5 (solute carrier family 22 member 5): involved in, IEA
- SLC22A4 (solute carrier family 22 member 4): involved in, IEA
- SLC22A1 (solute carrier family 22 member 1): involved in, IBA; IEA
- SLC22A2 (solute carrier family 22 member 2): involved in, IBA

Further genes annotated to more specific terms (8):
SLC25A19, SLC25A20, PDZK1, SLC22A16, SLC16A9, SLC44A4, SLC7A6, SLC6A14

GO term: quaternary ammonium group transport
The directed movement into, out of or within a cell, or between cells, by means of some agent such as a transporter or pore of quaternary ammonium compounds, any compound that can be regarded as derived from ammonium hydroxide or an ammonium salt by replacement of all four hydrogen atoms of the NH4+ ion by organic groups.
Identifier: GO:0015697
Synonyms: quaternary amine transport; quaternary ammonium compound transport
Parent terms: is a nitrogen compound transport
Child terms with annotated genes: amino-acid betaine transport (9); thiamine pyrophosphate transmembrane transport (2); O-acyl-L-carnitine transmembrane transport (2)
